Oligodendrocyte 1 CL0000128
Homo sapiens, Enrichr library Azimuth Cell Types 2021

Set type: marker genes of a cell type
Resource: https://azimuth.hubmapconsortium.org/

Genes (10):
- MOG (myelin oligodendrocyte glycoprotein)
- RBFOX1 (RNA binding fox-1 homolog 1)
- ABCA8 (ATP binding cassette subfamily A member 8)
- RASGRF1 (Ras protein specific guanine nucleotide releasing factor 1)
- FOLH1 (folate hydrolase 1)
- S100B (S100 calcium binding protein B)
- CARNS1 (carnosine synthase 1)
- COL4A5 (collagen type IV alpha 5 chain)
- COL18A1 (collagen type XVIII alpha 1 chain)
- USH1C (USH1 protein network component harmonin)
